lipid biosynthetic process
Homo sapiens, Gene Ontology annotations

The chemical reactions and pathways resulting in the formation of lipids, compounds soluble in an organic solvent but not, or sparingly, in an aqueous solvent.

Identifier: GO:0008610
Synonyms: lipid anabolism; lipid biosynthesis; lipid formation; lipid synthesis; lipogenesis
Parent terms: is a lipid metabolic process; is a biosynthetic process
Child terms with annotated genes: fatty acid biosynthetic process (112); steroid biosynthetic process (73); isoprenoid biosynthetic process (29); ether lipid biosynthetic process (11); phospholipid biosynthetic process (236); glycolipid biosynthetic process (83); sphingolipid biosynthetic process (98); glycerolipid biosynthetic process (214); neutral lipid biosynthetic process (25); fatty acid derivative biosynthetic process (54)
Aspect: biological process
Further genes annotated only to more specific terms: 514
Evidence codes: IBA biological aspect of ancestor; IDA direct assay; IEA electronic annotation; IMP mutant phenotype; ISS sequence or structural similarity; NAS non-traceable author statement

Genes annotated directly (11):
- ACLY (ATP citrate lyase): involved in, IDA PMID:23932781
- ACSL1 (acyl-CoA synthetase long chain family member 1): involved in, IDA PMID:21242590; IMP PMID:25592151
- ACSL4 (acyl-CoA synthetase long chain family member 4): involved in, IDA PMID:21242590
- ACSS2 (acyl-CoA synthetase short chain family member 2): involved in, IMP PMID:10843999
- AGPS (alkylglycerone phosphate synthase): acts upstream of or within, IDA PMID:9553082 | involved in, IEA; IBA
- BCKDK (branched chain keto acid dehydrogenase kinase): involved in, IMP PMID:29779826
- CLN8 (CLN8 transmembrane ER and ERGIC protein): involved in, NAS PMID:12151215
- JMJD1C (jumonji domain containing 1C): involved in, ISS
- MLXIPL (MLX interacting protein like): involved in, IDA PMID:21084751
- OLAH (oleoyl-ACP hydrolase): involved in, IBA
- SREBF1 (sterol regulatory element binding transcription factor 1): involved in, IMP PMID:32497488; ISS; IEA

Genes annotated directly: involved in, IEA (17):
ACACA, AWAT1, AWAT2, CH25H, DGAT2, DGAT2L6, FAR1, FASN, FAXDC2, FDFT1, HSD17B12, HSD17B3, MOGAT1, MOGAT2, MOGAT3, MSMO1, SC5D

Genes annotated directly: involved in, ISS; IEA (4):
GPAT4, PRKAA1, PRKAA2, RICTOR
